chromatin silencing at telomere (GO:0006348)
Caenorhabditis elegans, WormEnrichr library Coexpression Predicted GO Biological Process 2018

Set type: genes predicted for the term from their co-expression with genes already linked to it

Genes (62):
- acin-1 (SAP domain-containing protein)
- apc-11 (Anaphase-promoting complex subunit 11)
- asd-1 (RRM domain-containing protein)
- asp-19 (Peptidase A1 domain-containing protein)
- atg-16.1 (Autophagic-related protein 16.1)
- baf-1 (Barrier-to-autointegration factor 1)
- bir-1 (Chromosomal passenger complex protein bir-1)
- bra-1 (MYND-type domain-containing protein)
- bub-3 (Mitotic checkpoint protein bub-3)
- cdl-1 (Histone RNA hairpin-binding protein)
- ceh-39 (Homeobox protein ceh-39)
- cnc-5 (CaeNaCin (Caenorhabditis bacteriocin))
- cul-1 (Cullin-1)
- cyb-1 (G2/mitotic-specific cyclin-B1)
- cyn-10 (Peptidyl-prolyl cis-trans isomerase 10)
- cyn-8 (Peptidyl-prolyl cis-trans isomerase 8)
- dpff-1 (Zinc finger protein dpff-1)
- F18E3.10 (Serpentine Receptor, class H)
- F39F10.2 (non-specific serine/threonine protein kinase)
- flh-3 (FLYWCH transcription factor 3)
- fndc-1 (FUN14 domain-containing protein fndc-1)
- gtf-2F2 (General transcription factor IIF subunit 2)
- ham-3 (SWI/SNF chromatin-remodeling accessory subunit 1)
- hel-1 (Spliceosome RNA helicase DDX39B homolog)
- kle-2 (Condensin-2 complex subunit kle-2)
- lin-53 (putative histone-binding protein lin-53)
- lin-65 (ML domain-containing protein;RING-type domain-containing protein;uncharacterized protein)
- mcm-7 (DNA replication licensing factor MCM7)
- mdf-2 (HORMA domain-containing protein;Mitotic spindle assembly checkpoint protein MAD2A)
- mis-12 (uncharacterized protein)
- mrg-1 (Mortality factor related protein 1)
- par-2 (RING-type domain-containing protein)
- pbrm-1 (Bromo domain-containing protein;HMG box domain-containing protein)
- pcn-1 (Proliferating cell nuclear antigen)
- R09D1.13 (Protein kinase domain-containing protein)
- rnp-3 (RRM domain-containing protein)
- rpa-2 (Replication protein A C-terminal domain-containing protein)
- rsp-2 (putative splicing factor, arginine/serine-rich 2)
- rsp-4 (putative splicing factor, arginine/serine-rich 4)
- rsp-6 (putative splicing factor, arginine/serine-rich 6)
- set-1 (Histone-lysine N-methyltransferase set-1;SET domain-containing protein)
- sex-1 (Steroid hormone receptor family member cnr14)
- snrp-3 (U1 small nuclear ribonucleoprotein C)
- srdf-2.1 (3-oxo-5alpha-steroid 4-dehydrogenase (NADP(+)))
- srh-122 (Serpentine Receptor, class H)
- srh-141 (Serpentine Receptor, class H)
- srh-235 (Serpentine Receptor, class H)
- srh-236 (Serpentine Receptor, class H)
- srh-251 (Serpentine Receptor, class H)
- srh-288 (Serpentine Receptor, class H)
- srh-289 (Serpentine Receptor, class H)
- srh-301 (Serpentine Receptor, class H)
- srh-67 (Serpentine Receptor, class H)
- sup-36 (SUPpressor)
- swan-1 (WD_REPEATS_REGION domain-containing protein)
- T19H12.2 (Acidic leucine-rich nuclear phosphoprotein 32-related protein 2)
- tba-1 (Tubulin alpha chain)
- unc-37 (Transcription factor unc-37)
- ung-1 (Uracil-DNA glycosylase)
- Y94A7B.11 (Reactive oxygen species modulator 1)
- zen-4 (Kinesin-like protein)
- ZK1053.7 (pseudo)
